Organism: Danio rerio
Source: Alliance of Genome Resources disease annotations
Evidence codes: IEA electronic annotation

Associated genes (2):
- whrna (whirlin a): implicated via orthology, IEA based on WHRN (Hsa), Whrn (Mmu)
- whrnb (whirlin b): implicated via orthology, IEA based on WHRN (Hsa), Whrn (Mmu)

Disease: autosomal recessive nonsyndromic deafness 31
An autosomal recessive nonsyndromic deafness that is characterized by prelingual onset and has material basis in mutation in the WHRN gene on chromosome 9q32.
Identifier: DOID:0110490
Synonyms: autosomal recessive deafness 31; AUTOSOMAL RECESSIVE NONSYNDROMIC HEARING LOSS 31; DFNB31; Whirler, Mouse, Homolog Of; WHRN-RELATED DISORDERS
Parent terms: is a autosomal recessive nonsyndromic deafness
